Organism: Mus musculus
Source: miEAA, NPInter mature

microRNAs (1):
- mmu-miR-466i-3p

microRNA set: Ninl
